MP_ABNORMAL_BRAIN_VENTRICLE_MORPHOLOGY
Mus musculus, MSigDB 2026.2.Mm, Mammalian Phenotype Ontology

any structural anomaly of the system of four communicating cavities within the brain that are continuous with the central canal of the spinal cord

Exact source: MP:0000822

Members (296):
Kif6, Nr2f1, Dag1, Atxn1, Ncald, Opa1, Hsf1, Celsr2, Kif2a, Eif4h, Dhcr7, Apaf1, Sox2, Lbr, Cdk5rap2, Aspm, Msi1, Marcks, Ak8, Cilk1, Col18a1, Dll3, Mdm4, Usp18, Ak9,
Bola2, Gdf7, Trp53bp2, Cp, Thap11, Zmynd10, Bicd2, Tuba1a, Ak7, Slc4a10, Ccno, Tdo2, Wasf2, Arhgap35, Luzp1, Bbs4, Ulk4, Cables1, Fuz, Dnaaf3, Akt3, Vangl2, Nosip, Dnah5, Mboat7,
Katnip, Llgl1, Wdr11, Rb1, Tubb4b, Cfap70, Myo9a, Napa, Pole4, Otc, Trim71, Slc17a6, B4galt2, Clxn, Dnaaf2, Nfix, Bloc1s2, Aga, E2f5, Patz1, Lats2, Mapk8ip3, Efcab3, Mycbp2, Lpo,
Arfgef1, Npas3, Anp32b, Zic5, Cetn2, Atp1b2, Dnai1, Strada, Mcidas, Chd7, Sdccag8, Aspa, Bbs7, Pomgnt1, Phgdh, Lztfl1, Hsf2, Lrrc4b, Cdk5r1, Nfia, Sptan1, Itgb1, Gbx2, Foxc1, Gldc,
Prdm16, Map1b, Wasf1, Zc3h14, Fgfr2, Asah1, Lipa, Eml1, Emx2, Dnmt3a, Lrp2, Plxnb2, Otp, Ncoa6, Otx2, Clcn3, Coro1c, Rfx4, Ift172, Cacna1c, Pfdn5, Pax2, Slc29a4, Erbb3, Bbs5,
Kif19a, Spef2, Dnaaf5, Naa10, Stra6, Brd2, Tal2, Lrrc56, Rps6ka5, Gsx2, Arhgap5, Chn1, Tmco1, L1cam, Nme7, Dpcd, Cep55, Pik3r2, Vcl, Fzd3, Msx1, Atf2, Nek1, Sox3, Arl6,
Tmem138, Dennd1a, Igf2bp1, Slc1a4, Ank2, Zfp423, Wdfy3, Scn8a, Hfe, Itgb8, Kptn, Bex3, Kdm2b, Pcnt, Spag6l, Zic2, Gmnc, Csf1r, Adamts3, Kidins220, Cfap43, Rnd3, Rpgrip1l, Hsd17b2, Efhc1,
Foxj1, Trp73, Acvrl1, Scrib, Morc2a, Sh3pxd2a, Kctd13, Gli3, Smarcb1, Trim67, Marcksl1, Vax1, Pax3, Ap4e1, Psen1, Rps7, Gdpd3, Hydin, Uchl5, Tsku, Rsph9, Cfap206, Ppm1l, Rala, Tubb2b,
Srgap3, Nr2e1, Id4, Nfib, Neu1, Chl1, Cdon, Tgif1, Bbs2, Sec23a, Pak1ip1, Ssr2, Ncor1, Cd247, Myh10, Ptpn9, Fkrp, Mkks, Atp6ap1, Atxn1l, Fscn1, Adgra2, Dlg5, Mvp, Lhx5,
Dmrta2, Pde11a, Cwh43, Col4a1, Sspo, Slx4, Tead1, Immt, Ccr6, En1, Dscam, Basp1, Trip6, Arnt2, Odad3, Ophn1, Psap, Atat1, Kdm4b, Pcp4, Fgfrl1, Trappc9, Bbs1, Pafah1b1, Cfap54,
Smarcc1, Aff3, Nrdc, Jhy, Slc25a19, Phox2b, Manba, Fes, Pdcd6ip, Arid1b, Tet1, Prickle1, Prnp, Spag17, Smpd1, Ccdc88c, Ccdc65, Chtop, B9d2, Ccp110, Vac14, Arx, Asns, Ptpn20, Maz,
Slc25a12, Jam3, Pkd1, Otx1, Ube3b, Ccdc39, Chmp1a, Ppard, Tmem67, Thap1, Flvcr2, Ccdc85c, Casp9, Clip2, Mks1, Arl2bp, Htt, Lrp8, Hoatz, Psph, Pros1
